Organism: Homo sapiens
Source: Probes & Drugs

Targets (14):
- AGL (amylo-alpha-1,6-glucosidase and 4-alpha-glucanotransferase): biochemical pActivity 5.0
- AGLC: biochemical pActivity 5.75
- ALOX15 (arachidonate 15-lipoxygenase): biochemical pActivity 4.8
- GAA (alpha glucosidase): binding agent; biochemical pActivity 7.4
- GBA1 (glucosylceramidase beta 1): biochemical pActivity 5.85
- GBA2 (glucosylceramidase beta 2): biochemical pActivity 4.0
- GLA (galactosidase alpha): stabiliser; biochemical pActivity 7.27; drug target
- GLB1 (galactosidase beta 1): biochemical pActivity 4.05
- KMT2A (lysine methyltransferase 2A): biochemical pActivity 4.4
- LACZ: biochemical pActivity 4.89
- LCT (lactase): biochemical pActivity 4.3
- MEN1 (menin 1): biochemical pActivity 4.4
- MGAM (maltase-glucoamylase): biochemical pActivity 5.82
- PDGFB (platelet derived growth factor subunit B): biochemical pActivity 6.58

Compound: MIGALASTAT
